microRNA set: CCDC12
Species: Homo sapiens
Database: miEAA, NPInter precursor

microRNAs (2):
- hsa-mir-150
- hsa-mir-98
